GO term: mitophagy
Species: Homo sapiens
Database: Gene Ontology annotations
Description: The selective autophagy process in which a mitochondrion is degraded by macroautophagy.
Identifier: GO:0000423
Synonyms: macromitophagy
Parent terms: is a autophagy of mitochondrion; is a macroautophagy
Child terms with annotated genes: type 2 mitophagy (5)
Aspect: biological process
Evidence codes: HMP high-throughput mutant phenotype; IBA biological aspect of ancestor; IDA direct assay; IEA electronic annotation; IGI genetic interaction; IMP mutant phenotype; ISS sequence or structural similarity

Genes annotated directly (30):
- ABI2 (abl interactor 2): involved in, IDA PMID:38081847
- AMBRA1 (autophagy and beclin 1 regulator 1): involved in, IDA (part of response to mitochondrial depolarisation) PMID:21753002; IGI with PRKN PMID:25215947; IGI with UniProtKB:Q99MQ3 PMID:25215947; IMP (part of response to mitochondrial depolarisation) PMID:25215947; 1 more
- ARFIP2 (ARF interacting protein 2): involved in, IMP PMID:33773106
- ARHGAP26 (Rho GTPase activating protein 26): involved in, IDA PMID:38081847
- ATG13 (autophagy related 13): involved in, IBA; IEA
- ATG14 (autophagy related 14): involved in, IMP (part of response to mitochondrial depolarisation) PMID:23878393; IBA
- ATG4B (autophagy related 4B cysteine peptidase): involved in, IMP PMID:33773106; IBA
- ATG4D (autophagy related 4D cysteine peptidase): involved in, IMP PMID:33773106; IBA
- ATG7 (autophagy related 7): involved in, IGI with PINK1 PMID:19279012; IBA; IEA
- BECN1 (beclin 1): involved in, IMP (part of response to mitochondrial depolarisation) PMID:23878393; IMP PMID:25215947; IBA
- BNIP3 (BCL2 interacting protein 3): involved in, IMP PMID:22505714; IBA
- CLEC16A (C-type lectin domain containing 16A): involved in, IDA PMID:35604110
- CTSK (cathepsin K): involved in, HMP PMID:24912190
- EIF2S1 (eukaryotic translation initiation factor 2 subunit alpha): involved in, IDA PMID:38340717
- FUNDC1 (FUN14 domain containing 1): involved in, IGI with UCHL1 PMID:34244144
- LRBA (LPS responsive beige-like anchor protein): involved in, IMP PMID:33773106; IBA
- MAP1LC3B (microtubule associated protein 1 light chain 3 beta): involved in, IGI with PINK1 PMID:19279012; IDA PMID:28017329; IBA
- NIPSNAP1 (nipsnap homolog 1): involved in, IDA PMID:30982665; IBA; IEA
- NIPSNAP2 (nipsnap homolog 2): involved in, IDA PMID:30982665; IBA; IEA
- NIPSNAP3A (nipsnap homolog 3A): involved in, IBA; IEA
- NIPSNAP3B (nipsnap homolog 3B): involved in, IBA; IEA
- OGT (O-linked N-acetylglucosamine (GlcNAc) transferase): involved in, IEA; ISS (occurs in hematopoietic stem cell) PMID:33406421
- PHB2 (prohibitin 2): involved in, IDA PMID:28017329; IEA
- PINK1 (PTEN induced kinase 1): involved in, IGI with UniProtKB:Q8CGY8 PMID:33406421; IDA PMID:38081847; IEA
- PRKN (parkin RBR E3 ubiquitin protein ligase): involved in, IDA PMID:23685073; IDA PMID:28017329; IBA; IEA
- RIMOC1 (RAB7A interacting MON1-CCZ1 complex subunit 1): involved in, IMP PMID:34432599; IEA
- SPATA33 (spermatogenesis associated 33): involved in, ISS; IEA
- SQSTM1 (sequestosome 1): involved in, IGI with UniProtKB:Q9JK66 (part of response to mitochondrial depolarisation) PMID:20457763; IBA
- UBXN6 (UBX domain protein 6): involved in, IDA PMID:30120381
- VCP (valosin containing protein): involved in, IDA PMID:30120381

Genes annotated directly: involved in, IBA (19):
ATG10, ATG4A, ATG4C, ATG5, ATG9A, ATG9B, BECN2, GABARAP, GABARAPL1, GABARAPL2, GABARAPL3, MAP1LC3A, MAP1LC3B2, MAP1LC3C, SNX30, SNX7, ULK1, ULK2, ULK3

Complexes and other annotated entities (1):
- VCP-UBXN6 AAA ATPase complex: involved in, IDA PMID:30120381

Further genes annotated to more specific terms (4):
- OPTN (optineurin)
- TIMM23 (translocase of inner mitochondrial membrane 23)
- HDAC6 (histone deacetylase 6)
- MFN2 (mitofusin 2)
